Organism: Homo sapiens
Source: DGIdb

Targets (6):
- NPC1 (NPC intracellular cholesterol transporter 1): DTC
- CYP1A2 (cytochrome P450 family 1 subfamily A member 2): DTC
- CYP3A4 (cytochrome P450 family 3 subfamily A member 4): DTC
- HPGD (15-hydroxyprostaglandin dehydrogenase): DTC
- RAB9A (RAB9A, member RAS oncogene family): DTC
- BRCA1 (BRCA1 DNA repair associated): DTC

Compound: TCMDC-124327
